Term: plasmacytoid dendritic cell
Species: Mus musculus
Database: TISSUES (Jensen lab), knowledge channel; confidence from 1 to 5
Description: The plasmacytoid dendritic cell, pDC, is a type of white blood cell. The primary function of this cell type is to produce type I interferon when the body is infected by a virus. The pDC has special surface receptors that can detect many types of viruses.
Identifier: BTO:0004625
Parent terms: is a dendritic cell
Aspect: BrendaTissueOBO

Genes annotated directly (1):
- Lrrc25 (leucine rich repeat containing 25): confidence 4, UniProtKB-RC
